Relations of Homo sapiens IFT81 in curated interaction databases, through Pathway Commons

IFT81 interacts with ABTB2 (BioGRID) [PMID 33961781]; AFG2B (IntAct/BioGRID) [PMID 26186194, 28514442, 33961781]; APP (BioGRID) [PMID 21832049]; ARL13B (IntAct/BioGRID) [PMID 26186194, 28514442, 33961781]; BICD1 (BioGRID) [PMID 28718761]; C9orf78 (BioGRID) [PMID 35241646]; CCDC28B (IntAct/BioGRID) [PMID 27173435]; CDK7 (BioGRID) [PMID 36042349]; CEP128 (IntAct/BioGRID) [PMID 26638075]; CEP43 (BioGRID) [PMID 28625565]; CEP44 (IntAct/BioGRID) [PMID 26186194, 28514442, 33961781]; CEP63 (IntAct/BioGRID) [PMID 26638075]; CLUAP1 (BioGRID) [PMID 29615496]; CNTRL (IntAct/BioGRID) [PMID 26638075]; CORO6 (IntAct/BioGRID) [PMID 28514442]; CT45A5 (BioGRID) [PMID 33961781]; DNAJC7 (BioGRID) [PMID 33957083]; DUSP16 (BioGRID) [PMID 33961781]; EXOC1 (IntAct) [PMID 31413325]; FBF1 (IntAct/BioGRID) [PMID 26638075]; FEZF1 (BioGRID) [PMID 33961781]; FGF8 (IntAct/BioGRID) [PMID 28514442, 33961781]; GLI1 (IntAct/BioGRID) [PMID 25609649]; HUNK (IntAct) [PMID 35914814]; IFT172 (IntAct/BioGRID) [PMID 27173435, 35831314].
IFT81 interacts with IFT20 (IntAct/BioGRID) [PMID 27173435]; IFT22 (IntAct/BioGRID) [PMID 27173435, 33961781]; IFT25 (IntAct/BioGRID) [PMID 27173435, 35271311]; IFT27 (IntAct/BioGRID) [PMID 27173435, 33961781]; IFT46 (IntAct/BioGRID) [PMID 26186194, 27173435, 28514442, 33961781]; IFT52 (IntAct/BioGRID) [PMID 27173435]; IFT56 (IntAct/BioGRID) [PMID 27173435, 35831314]; IFT57 (IntAct/BioGRID) [PMID 26186194, 28514442, 33961781]; IFT70A (IntAct/BioGRID) [PMID 27173435, 28514442, 33961781]; IFT70B (IntAct/BioGRID) [PMID 27173435, 28514442, 33961781]; IFT74 (IntAct/BioGRID) [PMID 26186194, 27173435, 28514442, 32296183, 33961781]; IFT80 (IntAct/BioGRID) [PMID 27173435]; IFT88 (IntAct/BioGRID) [PMID 22939629, 27173435, 35831314]; INSYN1 (BioGRID) [PMID 33961781]; JPH4 (IntAct/BioGRID) [PMID 28514442, 33961781]; KATNIP (IntAct) [PMID 26714646]; LCA5 (IntAct/BioGRID) [PMID 26638075]; LTBR (IntAct/BioGRID) [PMID 26186194, 28514442, 33961781]; MED4 (IntAct/BioGRID) [PMID 25281560]; NDC80 (IntAct/BioGRID) [PMID 26186194, 28514442, 33961781, 34079125]; NIN (BioGRID) [PMID 28718761]; NINL (IntAct/BioGRID) [PMID 26638075, 28718761]; NTRK1 (BioGRID) [PMID 25921289]; OBI1 (BioGRID) [PMID 29395067]; ODAD3 (IntAct/BioGRID) [PMID 26186194, 28514442, 33961781].
IFT81 interacts with ODF2 (IntAct/BioGRID) [PMID 26638075]; OFD1 (IntAct/BioGRID) [PMID 26638075]; PCM1 (IntAct/BioGRID) [PMID 26186194, 26638075, 28514442, 33961781, 34079125]; PLCD3 (BioGRID) [PMID 33961781]; PLEKHA4 (BioGRID) [PMID 31091453]; POLR1E (BioGRID) [PMID 35271311]; PPP2CB (IntAct/BioGRID) [PMID 30021884]; PRAME (IntAct/BioGRID) [PMID 26186194, 28514442, 33961781]; PRPF19 (BioGRID) [PMID 35271311]; RET (BioGRID) [PMID 26186194, 26638075, 28514442, 33961781, 34079125]; RHPN1 (IntAct/BioGRID) [PMID 28514442, 33961781]; S100A2 (BioGRID) [PMID 33961781]; SERPINB2 (IntAct/BioGRID) [PMID 28514442, 33961781]; TFPI2 (BioGRID) [PMID 33961781]; TRAF3IP1 (IntAct) [PMID 31413325]; TRIM67 (BioGRID) [PMID 36215168]; TULP3 (BioGRID) [PMID 33187986]; UBAC1 (IntAct) [PMID 31413325]; UBE2H (BioGRID) [PMID 35831314]; UBXN10 (BioGRID) [PMID 26389662]; WHAMMP3 (BioGRID) [PMID 33961781]; ZC2HC1C (BioGRID) [PMID 33961781].
IFT81 is in a complex with CLUAP1 (IntAct) [PMID 14681455, 22118932, 23945166, 26498262, 26980730, 29272450]; IFT172 (IntAct/CORUM) [PMID 14681455, 22118932, 23945166, 26498262, 26980730, 29272450]; IFT20 (IntAct/CORUM) [PMID 14681455, 22118932, 23945166, 26498262, 26980730, 29272450]; IFT22 (IntAct/CORUM) [PMID 14681455, 22118932, 23945166, 26498262, 26980730, 29272450]; IFT25 (IntAct/CORUM) [PMID 14681455, 22118932, 23945166, 26498262, 26980730, 29272450]; IFT27 (IntAct/CORUM) [PMID 14681455, 22118932, 23945166, 26498262, 26980730, 29272450]; IFT46 (IntAct/CORUM) [PMID 14681455, 22118932, 23945166, 26498262, 26980730, 29272450]; IFT52 (IntAct/CORUM) [PMID 14681455, 22118932, 23945166, 26498262, 26980730, 29272450]; IFT56 (IntAct/CORUM) [PMID 14681455, 22118932, 23945166, 26498262, 26980730, 29272450]; IFT57 (IntAct/CORUM) [PMID 14681455, 22118932, 23945166, 26498262, 26980730, 29272450]; IFT70B (IntAct/CORUM) [PMID 14681455, 22118932, 23945166, 26498262, 26980730, 29272450]; IFT74 (IntAct/CORUM) [PMID 14681455, 22118932, 23945166, 26498262, 26980730, 29272450]; IFT80 (IntAct/CORUM) [PMID 14681455, 22118932, 23945166, 26498262, 26980730, 29272450]; IFT88 (IntAct/CORUM) [PMID 14681455, 22118932, 23945166, 26498262, 26980730, 29272450]; TRAF3IP1 (IntAct/CORUM) [PMID 14681455, 22118932, 23945166, 26498262, 26980730, 29272450].